Organism: Arabidopsis thaliana
Source: Gene Ontology annotations
Aspect: biological process
Evidence codes: IEA electronic annotation

Genes annotated directly (2):
- AT1G34380 (5'-3' exonuclease family protein): involved in, IEA
- AT3G52050 (5'-3' exonuclease family protein): involved in, IEA

GO term: DNA replication, Okazaki fragment processing
The DNA metabolic process, occurring during lagging strand synthesis, by which RNA primers are removed from Okazaki fragments, the resulting gaps filled by DNA polymerization, and the ends ligated to form a continuous strand.
Identifier: GO:0033567
Parent terms: is a DNA metabolic process; part of lagging strand elongation
